# membrane protein dislocase activity

Organism: Bos taurus
Source: Gene Ontology annotations
Aspect: molecular function
Evidence codes: IBA biological aspect of ancestor; IEA electronic annotation; ISS sequence or structural similarity

The activity of removing a protein from a membrane, by binding to a transmembrane helical fragment of a tail-anchored protein and releasing it from the the hydrophobic region of one or both lipid bilayers. The reaction is driven by ATP hydrolysis.

Genes annotated directly (3):
- AFG3L2 (AFG3 like matrix AAA peptidase subunit 2): enables, ISS
- ATAD1 (ATPase family AAA domain containing 1): enables, ISS; IEA
- ATP13A1 (ATPase 13A1): enables, IBA; IEA

Identifier: GO:0140567
Parent terms: is a protein carrier activity; is a ATP-dependent activity
